Organism: Mus musculus
Source: Alliance of Genome Resources disease annotations
Evidence codes: IEA electronic annotation; TAS traceable author statement

Associated genes (1):
- Cylc1 (cylicin, basic protein of sperm head cytoskeleton 1): implicated, TAS (Cylc1<em1Chnsr>) PMID:38573307; TAS (Cylc1<em2Chnsr>) PMID:38573307 | implicated via orthology, IEA based on CYLC1 (Hsa)

Disease: X-linked spermatogenic failure 8
A spermatogenic failure characterized by sperm with head and midpiece defects, deformed and detached acrosomes, and markedly reduced progressive motility that has material basis in hemizygous mutation in the CYLC1 gene on chromosome Xq21.1.
Identifier: DOID:0070599
Synonyms: SPGFX8
Parent terms: is a X-linked monogenic disease; is a spermatogenic failure
